Organism: Escherichia coli K-12
Source: Gene Ontology annotations
Aspect: molecular function
Evidence codes: EXP inferred from experiment; IBA biological aspect of ancestor; IDA direct assay; IEA electronic annotation

Genes annotated directly (5):
- ybgC (esterase/thioesterase): enables, IBA
- fadM (long-chain acyl-CoA thioesterase FadM): enables, IDA PMID:18576672; IBA
- yigI (acyl-CoA thioesterase YigI): enables, EXP PMID:35876515; IEA
- tesA (multifunctional acyl-CoA thioesterase I and protease I and lysophospholipase L1): enables, EXP PMID:4554913; EXP PMID:9070299; IEA
- tesB (acyl-CoA thioesterase II): enables, EXP PMID:10876240; EXP PMID:14707139; IDA PMID:1645722; EXP PMID:18702504; 5 more

Further genes annotated to more specific terms (1):
- yciA (acyl-CoA thioesterase YciA)

GO term: fatty acyl-CoA hydrolase activity
Catalysis of the reaction: a fatty acyl-CoA + H2O = a fatty acid + CoA + H+.
Identifier: GO:0047617
Synonyms: acyl-CoA thioesterase activity; acyl-CoA thiolesterase activity
Parent terms: is a acyl-CoA hydrolase activity
Child terms with annotated genes: medium-chain fatty acyl-CoA hydrolase activity (4); long-chain fatty acyl-CoA hydrolase activity (5); short-chain fatty acyl-CoA hydrolase activity (1)
